# SNARE complex assembly (GO:0035493)

Organism: Rattus norvegicus
Source: miEAA, GO Annotations indirect mature

microRNAs (8):
rno-miR-146a-5p, rno-miR-128-3p, rno-miR-497-5p, rno-miR-29c-3p, rno-miR-298-5p, rno-miR-29a-3p, rno-miR-24-3p, rno-miR-29b-3p
